Disease: ectodermal dysplasia and immunodeficiency 2
Species: Xenopus tropicalis
Database: Alliance of Genome Resources disease annotations
Description: An ectodermal dysplasia and immunodeficiency that is characterized by variable features of ectodermal dysplasia (e.g., hypo/anhidrosis, sparse hair, tooth anomalies) and various immunologic and infectious phenotypes of differing severity and that has material basis in heterozygous mutation in the NFKBIA gene on chromosome 14q13.
Identifier: DOID:0081079
Synonyms: anhidrotic ectodermal dysplasia with immunodeficiency 2; anhidrotic ectodermal dysplasia with T-cell immunodeficiency, autosomal dominant; EDAID2; hypohidrotic ectodermal dysplasia with immunodeficiency 2; NFKBIA-RELATED DISORDER
Parent terms: is a autosomal dominant disease; is a ectodermal dysplasia and immune deficiency
Evidence codes: IEA electronic annotation

Associated genes (1):
- nfkbia (NFKB inhibitor alpha): implicated via orthology, IEA based on NFKBIA (Hsa)
